Abnormal Synapse Morphology MP:0009538
Mus musculus, Enrichr library MGI Mammalian Phenotype Level 4 2024

Set type: genes associated with a phenotype
Resource: http://www.informatics.jax.org/

Genes (65):
- Apoe (apolipoprotein E)
- App (amyloid beta precursor protein)
- Arhgef6 (Rac/Cdc42 guanine nucleotide exchange factor 6)
- Cacna1a (calcium channel, voltage-dependent, P/Q type, alpha 1A subunit)
- Cacna1f (calcium channel, voltage-dependent, alpha 1F subunit)
- Cacng2 (calcium channel, voltage-dependent, gamma subunit 2)
- Camk2a (calcium/calmodulin-dependent protein kinase II alpha)
- Caprin1 (cell cycle associated protein 1)
- Cbln1 (cerebellin 1 precursor protein)
- Cdh2 (cadherin 2)
- Chmp2b (charged multivesicular body protein 2B)
- Chrdl1 (chordin-like 1)
- Clrn1 (clarin 1)
- Cntnap4 (contactin associated protein-like 4)
- Crbn (cereblon)
- Cttnbp2 (cortactin binding protein 2)
- Dact1 (dishevelled-binding antagonist of beta-catenin 1)
- Dgkb (diacylglycerol kinase, beta)
- Dlg3 (discs large MAGUK scaffold protein 3)
- Dlgap2 (DLG associated protein 2)
- Dnm1l (dynamin 1-like)
- En1 (engrailed 1)
- Erc2 (ELKS/RAB6-interacting/CAST family member 2)
- Gabbr2 (gamma-aminobutyric acid type B receptor subunit 2)
- Gabra1 (gamma-aminobutyric acid type A receptor subunit alpha 1)
- Gabrg2 (gamma-aminobutyric acid type A receptor, subunit gamma 2)
- Gpt2 (glutamic pyruvate transaminase (alanine aminotransferase) 2)
- Grid2 (glutamate receptor, ionotropic, delta 2)
- Grn (granulin)
- Igsf9 (immunoglobulin superfamily, member 9)
- Kif21b (kinesin family member 21B)
- Ldlr (low density lipoprotein receptor)
- Lrfn2 (leucine rich repeat and fibronectin type III domain containing 2)
- Lrfn3 (leucine rich repeat and fibronectin type III domain containing 3)
- Lrrtm1 (leucine rich repeat transmembrane neuronal 1)
- Marveld1 (MARVEL (membrane-associating) domain containing 1)
- Nbea (neurobeachin)
- Nedd4 (neural precursor cell expressed, developmentally down-regulated 4)
- Nrn1 (neuritin 1)
- Nrxn3 (neurexin III)
- Nsmf (NMDA receptor synaptonuclear signaling and neuronal migration factor)
- Ntrk2 (neurotrophic tyrosine kinase, receptor, type 2)
- Pacsin1 (protein kinase C and casein kinase substrate in neurons 1)
- Ppfia3 (protein tyrosine phosphatase, receptor type, f polypeptide (PTPRF), interacting protein (liprin), alpha 3)
- Prph2 (peripherin 2)
- Prrt2 (proline-rich transmembrane protein 2)
- Rock2 (Rho-associated coiled-coil containing protein kinase 2)
- Ror1 (receptor tyrosine kinase-like orphan receptor 1)
- Rps6ka3 (ribosomal protein S6 kinase A3)
- Shank3 (SH3 and multiple ankyrin repeat domains 3)
- Slc12a5 (solute carrier family 12, member 5)
- Slc25a46 (solute carrier family 25, member 46)
- Slc6a8 (solute carrier family 6 (neurotransmitter transporter, creatine), member 8)
- Slc9a5 (solute carrier family 9 (sodium/hydrogen exchanger), member 5)
- Slitrk2 (SLIT and NTRK-like family, member 2)
- Slitrk3 (SLIT and NTRK-like family, member 3)
- Stx1b (syntaxin 1B)
- Syne2 (spectrin repeat containing, nuclear envelope 2)
- Tafa2 (TAFA chemokine like family member 2)
- Tmem59 (transmembrane protein 59)
- Tnr (tenascin R)
- Ube3b (ubiquitin protein ligase E3B)
- Unc13b (unc-13 homolog B)
- Zdhhc17 (zinc finger, DHHC domain containing 17)
- Zdhhc8 (zinc finger, DHHC domain containing 8)
